jun kinase kinase activity
Homo sapiens, Harmonizome dataset GO Molecular Function Annotations 2015

Catalysis of the phosphorylation of tyrosine and threonine residues in a c-Jun NH2-terminal kinase (JNK), a member of a subgroup of mitogen-activated protein kinases (MAPKs), which signal in response to cytokines and exposure to environmental stress. JUN kinase kinase (JNKK) is a dual-specificity protein kinase kinase and requires activation by a serine/threonine kinase JUN kinase kinase kinase. (Gene Ontology, GO_0008545)

Link: http://amigo.geneontology.org/amigo/term/GO:0008545
Set type: molecular function

Genes (3):
MAP2K4 MAP2K7 MAP3K1
